histone methyltransferase binding (GO:1990226)
Homo sapiens, miEAA, GO Annotations indirect mature

microRNAs (562):
hsa-miR-5010-3p, hsa-miR-6785-5p, hsa-miR-574-5p, hsa-miR-6873-5p, hsa-miR-532-3p, hsa-miR-1260a, hsa-miR-4287, hsa-miR-4266, hsa-miR-6499-3p, hsa-miR-6780a-5p, hsa-miR-1260b, hsa-miR-5681b, hsa-miR-6758-5p, hsa-miR-4302, hsa-miR-6847-5p, hsa-miR-6733-3p, hsa-miR-4668-5p, hsa-miR-6884-3p, hsa-miR-3675-5p, hsa-miR-4258, hsa-miR-23a-3p, hsa-miR-424-3p, hsa-miR-4723-5p, hsa-miR-1287-3p, hsa-miR-764,
hsa-miR-1908-5p, hsa-miR-124-3p, hsa-miR-20b-5p, hsa-miR-1287-5p, hsa-miR-3199, hsa-miR-4486, hsa-miR-548a-5p, hsa-miR-4667-3p, hsa-miR-10b-5p, hsa-miR-4426, hsa-miR-564, hsa-miR-3145-5p, hsa-miR-8062, hsa-miR-6893-3p, hsa-miR-122b-5p, hsa-miR-1909-3p, hsa-miR-1185-1-3p, hsa-miR-6756-3p, hsa-miR-34c-5p, hsa-miR-7856-5p, hsa-miR-155-5p, hsa-miR-6516-5p, hsa-miR-3156-3p, hsa-miR-1255a, hsa-miR-300,
hsa-miR-32-5p, hsa-miR-875-5p, hsa-miR-4284, hsa-miR-4474-3p, hsa-miR-335-5p, hsa-miR-6090, hsa-miR-1470, hsa-miR-3612, hsa-miR-320a-3p, hsa-miR-513b-3p, hsa-miR-196b-5p, hsa-miR-1268b, hsa-miR-586, hsa-miR-3147, hsa-miR-5572, hsa-miR-4489, hsa-miR-6807-5p, hsa-miR-6823-3p, hsa-miR-6806-5p, hsa-miR-6721-5p, hsa-miR-3127-3p, hsa-miR-497-5p, hsa-miR-7157-5p, hsa-miR-3688-5p, hsa-miR-1255b-5p,
hsa-miR-939-5p, hsa-miR-516a-3p, hsa-miR-5680, hsa-miR-455-3p, hsa-miR-142-3p, hsa-miR-5088-3p, hsa-miR-634, hsa-miR-365b-5p, hsa-miR-147a, hsa-miR-3124-3p, hsa-miR-5196-3p, hsa-miR-5699-3p, hsa-miR-4784, hsa-miR-24-3p, hsa-miR-4522, hsa-miR-7113-3p, hsa-miR-4725-5p, hsa-miR-302a-5p, hsa-miR-183-3p, hsa-miR-31-3p, hsa-miR-4781-3p, hsa-miR-302a-3p, hsa-miR-363-3p, hsa-miR-4684-3p, hsa-miR-98-3p,
hsa-miR-15b-5p, hsa-miR-186-5p, hsa-miR-7152-5p, hsa-miR-6876-3p, hsa-miR-1296-5p, hsa-miR-548as-3p, hsa-miR-6129, hsa-miR-526b-3p, hsa-miR-3161, hsa-miR-4801, hsa-miR-6788-5p, hsa-miR-610, hsa-miR-100-5p, hsa-miR-5002-5p, hsa-miR-8485, hsa-miR-1226-3p, hsa-miR-935, hsa-miR-302c-3p, hsa-miR-4666a-3p, hsa-miR-4252, hsa-miR-296-3p, hsa-miR-449b-5p, hsa-let-7f-2-3p, hsa-miR-548d-5p, hsa-miR-4767,
hsa-miR-194-3p, hsa-miR-548w, hsa-miR-1910-3p, hsa-miR-1251-5p, hsa-miR-887-5p, hsa-miR-329-3p, hsa-miR-484, hsa-miR-3913-5p, hsa-miR-4257, hsa-miR-548ae-3p, hsa-miR-744-5p, hsa-miR-512-5p, hsa-miR-548am-3p, hsa-miR-3122, hsa-miR-6884-5p, hsa-miR-520d-5p, hsa-miR-1238-5p, hsa-miR-30d-5p, hsa-miR-548ac, hsa-miR-548ah-5p, hsa-miR-548i, hsa-miR-2113, hsa-miR-6739-3p, hsa-miR-548o-3p, hsa-miR-4298,
hsa-miR-3191-3p, hsa-miR-615-3p, hsa-miR-3973, hsa-miR-520c-3p, hsa-miR-607, hsa-miR-302e, hsa-miR-92b-3p, hsa-miR-3614-5p, hsa-miR-10a-5p, hsa-miR-195-5p, hsa-miR-6810-5p, hsa-miR-6832-3p, hsa-miR-6794-5p, hsa-miR-362-3p, hsa-miR-3613-3p, hsa-miR-5582-5p, hsa-miR-619-5p, hsa-miR-6134, hsa-miR-450a-1-3p, hsa-miR-548au-3p, hsa-miR-30c-5p, hsa-miR-548ab, hsa-miR-3144-3p, hsa-miR-2467-3p, hsa-miR-6726-5p,
hsa-miR-6511a-5p, hsa-miR-506-5p, hsa-miR-101-3p, hsa-miR-7108-5p, hsa-miR-3670, hsa-miR-548o-5p, hsa-miR-548u, hsa-miR-548aw, hsa-miR-19b-2-5p, hsa-miR-4679, hsa-miR-214-3p, hsa-miR-1224-3p, hsa-miR-221-3p, hsa-miR-19a-5p, hsa-miR-34c-3p, hsa-miR-106a-5p, hsa-miR-520d-3p, hsa-miR-6722-3p, hsa-miR-150-3p, hsa-miR-381-3p, hsa-miR-4283, hsa-miR-5580-3p, hsa-miR-548am-5p, hsa-miR-4469, hsa-miR-548p,
hsa-miR-101-5p, hsa-miR-548aj-5p, hsa-miR-21-5p, hsa-miR-3664-3p, hsa-miR-7155-5p, hsa-miR-215-5p, hsa-miR-3929, hsa-let-7b-5p, hsa-miR-106b-5p, hsa-miR-6834-5p, hsa-miR-181a-5p, hsa-miR-323a-3p, hsa-miR-519d-3p, hsa-miR-548ag, hsa-let-7a-3p, hsa-miR-1247-3p, hsa-miR-34b-5p, hsa-miR-548ad-5p, hsa-miR-1825, hsa-miR-1233-5p, hsa-miR-139-5p, hsa-miR-6839-3p, hsa-miR-624-3p, hsa-miR-4530, hsa-miR-365a-5p,
hsa-miR-1197, hsa-miR-1246, hsa-miR-7844-5p, hsa-miR-4647, hsa-miR-548ae-5p, hsa-miR-759, hsa-miR-503-5p, hsa-miR-30b-5p, hsa-miR-548ak, hsa-miR-3665, hsa-miR-6732-5p, hsa-miR-383-3p, hsa-miR-31-5p, hsa-miR-548ba, hsa-miR-7705, hsa-miR-6744-5p, hsa-miR-8087, hsa-miR-3613-5p, hsa-miR-587, hsa-miR-4763-3p, hsa-miR-548ap-5p, hsa-miR-548ai, hsa-miR-548az-5p, hsa-miR-302b-3p, hsa-miR-324-5p,
hsa-miR-4796-3p, hsa-miR-6854-5p, hsa-miR-423-3p, hsa-miR-15a-5p, hsa-miR-548d-3p, hsa-miR-5011-3p, hsa-miR-19b-1-5p, hsa-miR-877-3p, hsa-miR-1343-5p, hsa-miR-518c-5p, hsa-miR-6499-5p, hsa-miR-149-3p, hsa-miR-545-3p, hsa-miR-3192-5p, hsa-miR-208a-5p, hsa-miR-663a, hsa-miR-550b-2-5p, hsa-miR-4725-3p, hsa-miR-30c-1-3p, hsa-miR-548bb-5p, hsa-miR-99b-3p, hsa-miR-7977, hsa-miR-450a-2-3p, hsa-miR-6510-5p, hsa-miR-3940-5p,
hsa-miR-6798-5p, hsa-miR-6852-3p, hsa-miR-510-5p, hsa-miR-331-3p, hsa-miR-5193, hsa-miR-3167, hsa-miR-4423-3p, hsa-miR-196a-5p, hsa-miR-548ay-5p, hsa-miR-3622a-5p, hsa-miR-1207-5p, hsa-miR-4714-5p, hsa-miR-1323, hsa-miR-485-5p, hsa-miR-3619-5p, hsa-miR-155-3p, hsa-miR-3150b-3p, hsa-miR-4425, hsa-miR-3689b-3p, hsa-miR-6857-5p, hsa-miR-3163, hsa-miR-4685-3p, hsa-miR-4310, hsa-miR-6889-3p, hsa-miR-3185,
hsa-miR-6818-5p, hsa-miR-548ah-3p, hsa-miR-203a-3p, hsa-miR-500b-3p, hsa-miR-627-3p, hsa-miR-16-5p, hsa-let-7f-1-3p, hsa-miR-1268a, hsa-miR-520b-3p, hsa-miR-150-5p, hsa-miR-99a-3p, hsa-miR-6800-3p, hsa-miR-658, hsa-miR-98-5p, hsa-miR-4728-5p, hsa-miR-2052, hsa-miR-218-5p, hsa-miR-5003-5p, hsa-miR-6893-5p, hsa-miR-4694-5p, hsa-let-7b-3p, hsa-miR-124-5p, hsa-miR-25-3p, hsa-miR-138-2-3p, hsa-miR-6867-5p,
hsa-miR-425-5p, hsa-miR-3144-5p, hsa-miR-619-3p, hsa-miR-6763-5p, hsa-miR-17-5p, hsa-miR-548m, hsa-miR-4260, hsa-miR-34a-3p, hsa-miR-509-3-5p, hsa-miR-6870-5p, hsa-miR-4652-5p, hsa-miR-7151-3p, hsa-miR-3162-3p, hsa-miR-93-3p, hsa-miR-920, hsa-miR-4716-3p, hsa-miR-4418, hsa-miR-6807-3p, hsa-miR-4286, hsa-miR-4300, hsa-miR-23b-5p, hsa-miR-548y, hsa-miR-4731-5p, hsa-miR-374b-3p, hsa-miR-6796-3p,
hsa-miR-4478, hsa-miR-17-3p, hsa-miR-186-3p, hsa-miR-4688, hsa-miR-661, hsa-miR-3170, hsa-miR-6743-5p, hsa-miR-622, hsa-miR-27b-3p, hsa-miR-6749-3p, hsa-miR-6512-3p, hsa-miR-4648, hsa-miR-6840-3p, hsa-miR-6826-5p, hsa-miR-1302, hsa-miR-548h-5p, hsa-miR-30b-3p, hsa-miR-3609, hsa-miR-665, hsa-miR-193b-3p, hsa-miR-34a-5p, hsa-miR-192-3p, hsa-miR-185-3p, hsa-miR-339-5p, hsa-miR-30c-2-3p,
hsa-miR-4632-3p, hsa-miR-505-5p, hsa-miR-1468-3p, hsa-miR-370-3p, hsa-miR-6771-3p, hsa-miR-4524a-3p, hsa-miR-449a, hsa-miR-3685, hsa-miR-6856-5p, hsa-miR-548ar-5p, hsa-miR-4271, hsa-miR-6832-5p, hsa-miR-891a-3p, hsa-miR-6883-5p, hsa-miR-20a-5p, hsa-miR-626, hsa-miR-7161-5p, hsa-miR-6133, hsa-miR-3145-3p, hsa-miR-548h-3p, hsa-miR-3149, hsa-miR-4765, hsa-miR-2114-3p, hsa-miR-6787-5p, hsa-miR-6716-5p,
hsa-miR-4793-5p, hsa-miR-6855-5p, hsa-miR-3919, hsa-miR-154-5p, hsa-miR-520h, hsa-miR-1273h-5p, hsa-miR-6720-5p, hsa-miR-675-3p, hsa-miR-5586-3p, hsa-miR-223-5p, hsa-miR-217-5p, hsa-miR-501-5p, hsa-miR-3941, hsa-miR-657, hsa-miR-585-3p, hsa-miR-4524a-5p, hsa-miR-548j-5p, hsa-miR-5197-5p, hsa-miR-6500-3p, hsa-miR-6875-5p, hsa-miR-548z, hsa-miR-6765-3p, hsa-miR-1266-3p, hsa-miR-200a-3p, hsa-miR-342-3p,
hsa-miR-302d-3p, hsa-miR-6124, hsa-miR-181c-5p, hsa-miR-767-5p, hsa-miR-548x-3p, hsa-miR-30a-5p, hsa-miR-210-3p, hsa-miR-516b-3p, hsa-miR-30e-5p, hsa-miR-6799-5p, hsa-miR-208b-5p, hsa-miR-509-5p, hsa-miR-4438, hsa-miR-552-3p, hsa-miR-1227-3p, hsa-miR-559, hsa-miR-338-3p, hsa-miR-2110, hsa-miR-4264, hsa-miR-548c-5p, hsa-miR-3909, hsa-miR-1185-2-3p, hsa-miR-548as-5p, hsa-miR-548t-5p, hsa-miR-548b-5p,
hsa-miR-7162-5p, hsa-miR-144-3p, hsa-miR-4789-5p, hsa-miR-192-5p, hsa-miR-539-5p, hsa-miR-4779, hsa-miR-92a-3p, hsa-miR-548au-5p, hsa-miR-6720-3p, hsa-miR-548j-3p, hsa-miR-548g-3p, hsa-miR-4740-3p, hsa-miR-766-5p, hsa-miR-148a-3p, hsa-miR-8052, hsa-miR-6819-3p, hsa-miR-650, hsa-miR-599, hsa-miR-5698, hsa-miR-6778-3p, hsa-miR-6780b-5p, hsa-miR-646, hsa-miR-136-3p, hsa-miR-181d-5p, hsa-miR-373-3p,
hsa-miR-5589-5p, hsa-miR-520a-3p, hsa-miR-7109-3p, hsa-miR-6877-3p, hsa-miR-4510, hsa-miR-511-3p, hsa-miR-375-3p, hsa-miR-6827-5p, hsa-miR-6872-3p, hsa-miR-107, hsa-miR-1252-3p, hsa-miR-4293, hsa-miR-512-3p, hsa-miR-548g-5p, hsa-miR-548bb-3p, hsa-miR-367-3p, hsa-miR-567, hsa-miR-6779-5p, hsa-miR-6838-5p, hsa-miR-4268, hsa-miR-3150a-3p, hsa-miR-188-3p, hsa-miR-3120-3p, hsa-miR-548aj-3p, hsa-miR-4421,
hsa-miR-876-5p, hsa-miR-3135b, hsa-miR-7106-5p, hsa-miR-3126-5p, hsa-miR-6808-5p, hsa-miR-6778-5p, hsa-miR-5591-5p, hsa-miR-4313, hsa-miR-524-5p, hsa-miR-5589-3p, hsa-miR-200a-5p, hsa-miR-7111-5p, hsa-miR-548f-5p, hsa-miR-3689a-3p, hsa-miR-6755-5p, hsa-miR-603, hsa-miR-3923, hsa-miR-23a-5p, hsa-miR-570-5p, hsa-miR-4255, hsa-miR-424-5p, hsa-miR-93-5p, hsa-miR-548x-5p, hsa-miR-3689c, hsa-miR-761,
hsa-miR-6887-3p, hsa-miR-590-3p, hsa-miR-6513-5p, hsa-miR-548av-3p, hsa-miR-514a-5p, hsa-miR-25-5p, hsa-miR-181b-5p, hsa-miR-1827, hsa-miR-548l, hsa-miR-5690, hsa-miR-6127, hsa-miR-106a-3p, hsa-miR-6504-3p, hsa-miR-4731-3p, hsa-miR-27a-3p, hsa-miR-7849-3p, hsa-miR-205-5p, hsa-miR-885-5p, hsa-miR-4695-5p, hsa-miR-4662b, hsa-miR-4524b-5p, hsa-miR-4455, hsa-miR-297, hsa-miR-4710, hsa-miR-548aq-3p,
hsa-miR-372-3p, hsa-miR-4507, hsa-miR-4282, hsa-miR-548aq-5p, hsa-miR-193b-5p, hsa-miR-520g-3p, hsa-miR-3117-5p, hsa-miR-520e-3p, hsa-miR-4641, hsa-miR-940, hsa-miR-6130, hsa-miR-103a-3p
